Disease: cataract, alopecia, oral mucosal disorder, and psoriasis-like syndrome
Species: Xenopus tropicalis
Database: Alliance of Genome Resources disease annotations
Description: A syndrome characterized by early-onset lens cataract, generalized nonscarring alopecia, oral mucosal disorder, and severe psoriasiform skin lesions affecting the scalp, facial, inguinal region, buttocks and lower extremities that has material basis in compound heterozygous mutation in the MBTPS1 gene on chromosome 1p21.
Identifier: DOID:0070789
Synonyms: CAOP; CAOP syndrome
Parent terms: is a autosomal recessive disease; is a syndrome
Evidence codes: IEA electronic annotation

Associated genes (1):
- mbtps1 (membrane bound transcription factor peptidase, site 1): implicated via orthology, IEA based on MBTPS1 (Hsa)
